# hsa-miR-562

Organism: Homo sapiens
Source: DIANA-TarBase v9

Targets supported by Luciferase Reporter Assay (1):
EYA1
